Organism: Homo sapiens
Source: miEAA, miRTarBase mature

microRNAs (25):
- hsa-miR-595
- hsa-miR-3925-5p
- hsa-miR-20a-5p
- hsa-miR-5586-3p
- hsa-miR-106b-5p
- hsa-miR-4796-3p
- hsa-miR-20b-5p
- hsa-miR-17-5p
- hsa-miR-93-5p
- hsa-miR-106a-5p
- hsa-miR-548ah-5p
- hsa-miR-519d-3p
- hsa-miR-383-5p
- hsa-miR-526b-3p
- hsa-miR-1245a
- hsa-miR-525-5p
- hsa-miR-8079
- hsa-miR-759
- hsa-miR-4772-5p
- hsa-miR-4765
- hsa-miR-4773
- hsa-miR-3609
- hsa-miR-4797-5p
- hsa-miR-520a-5p
- hsa-miR-3180-5p

microRNA set: NPAT
